# Schinzel type phocomelia

Organism: Drosophila melanogaster
Source: Alliance of Genome Resources disease annotations
Evidence codes: IEA electronic annotation

A syndrome characterized by severe malformations of upper and lower limbs, severely hypoplastic pelvis, and abnormal genitalia that has material basis in homozygous or compound heterozygous mutation in the WNT7A gene on chromosome 3p25.1.

Associated genes (1):
- Wnt2 (Wnt oncogene analog 2): implicated via orthology, IEA based on WNT7A (Hsa)

Identifier: DOID:0112181
Synonyms: AARRS; Al-Awadi/Raas-Rothschild/Schinzel phocomelia syndrome; Al-Awadi/Raas-Rothschild syndrome; Al Awadi Syndrome; Al Awadi Teebi Farag syndrome; aplasia/hypoplasia of limbs and pelvis
Parent terms: is a autosomal recessive disease; is a amenorrhea; is a syndrome; is a osteochondrodysplasia; is a Ectromelia
